MP:0004057 thin myocardium compact layer
Mus musculus, Enrichr library MGI Mammalian Phenotype 2017

Set type: genes associated with a phenotype

Genes (23):
Jmjd6, Ywhae, Ncoa6, Map3k7, Myl2, Arid2, Crebbp, Gja1, Hexim1, Nodal, Arid3a, Med1, Ptpn11, Mycn, Egln1, Calcrl, Grk2, Fes, Hhex, Calr, Zfpm2, Sptan1, Hopx
